Set: pseudopodium
Species: Homo sapiens
Database: Harmonizome dataset GO Cellular Component Annotations 2023
Description: A temporary cytoplasmic extrusion by means of which an ameba or other ameboid organism or cell moves about or engulfs food. (BRENDA Tissue and Enzyme Source Ontology, BTO_0002610)
Link: http://amigo.geneontology.org/amigo/term/GO:0031143
Set type: cellular component
Association: gene-cellular component associations from curated gene annotations
Measurement: association by literature curation

Genes (9):
- ACTN1 (actinin alpha 1)
- ACTN2 (actinin alpha 2)
- ACTN3 (actinin alpha 3)
- ACTN4 (actinin alpha 4)
- CAPN2 (calpain 2)
- F2RL1 (F2R like trypsin receptor 1)
- MSN (moesin)
- RAB25 (RAB25, member RAS oncogene family)
- VAMP7 (vesicle associated membrane protein 7)
